FUT6
Homo sapiens, miEAA, miRTarBase mature

microRNAs (9):
- hsa-miR-526b-5p
- hsa-miR-6832-3p
- hsa-miR-7845-5p
- hsa-miR-578
- hsa-miR-6864-3p
- hsa-miR-3672
- hsa-miR-5681a
- hsa-miR-10b-5p
- hsa-miR-4475
